Organism: Mus musculus
Source: Alliance of Genome Resources curated wild-type expression (part 2 of 2)
Aspect: anatomical structure

Genes expressed here, continued:
- Men1: (TS28, RNA in situ) PMID:9893060
- Metrn: (TS28, RNA in situ) PMID:15085178
- Mir344c: (TS27, RNA in situ) PMID:27034842
- Mirlet7d: (TS27, RNA in situ) PMID:31653921
- Mllt3: (TS27, knock-in reporter) PMID:19000783
- Mmp16: (TS28, knock-in reporter)
- Mmp17: (TS28, knock-in reporter)
- Mmp24: (TS28, immunohistochemistry) PMID:11714638
- Mpl: (TS28, immunohistochemistry) PMID:20667107
- Mpp4: (TS28, RNA in situ) PMID:12127943
- Mrps17: (TS28, RNA in situ) PMID:15618518
- Msi2: (TS27, immunohistochemistry) PMID:11588182; (TS28, immunohistochemistry) PMID:11588182
- mt-Co3: (TS28, RNA in situ) PMID:15226823
- Mtmr1: (TS28, knock-in reporter)
- Mtmr2 (myotubularin related protein 2): (TS28, knock-in reporter); (TS28, RNA in situ) PMID:12045210
- Mtss1 (MTSS I-BAR domain containing 1): (TS28, RNA in situ) PMID:21406566; (TS28, RNA in situ) PMID:12482861
- Myo18a: (TS28, immunohistochemistry) PMID:33378124
- Nat1: (TS28, immunohistochemistry) PMID:9839355
- Nat2: (TS28, immunohistochemistry) PMID:9839355
- Nav1: (TS28, RNA in situ) PMID:15797708
- Nbn: (TS28, RNA in situ) PMID:10915761
- Ncoa1: (TS28, RNA in situ) PMID:15618518
- Ncoa2: (TS28, immunohistochemistry) PMID:11675124
- Ncoa7: (TS28, RNA in situ) PMID:26668325
- Ncs1: (TS28, RNA in situ) PMID:9030700
- Ndel1: (TS28, RNA in situ) PMID:11231056
- Ndp: (TS28, RNA in situ) PMID:8789439
- Ndrg2: (TS28, RNA in situ) PMID:22143493
- Ndrg4: (TS28, RNA in situ) PMID:15618518
- Ndst1: (TS28, RNA in situ) PMID:15944372
- Nedd8: (TS28, RNA in situ) PMID:15183309
- Nefh: (TS28, immunohistochemistry) PMID:17961552
- Negr1: (TS27, RNA in situ) PMID:34599206
- Neo1: (TS28, immunohistochemistry) PMID:23457482; (TS28, RNA in situ) PMID:23457482
- Neto1: (TS26, RNA in situ) PMID:15464227; (TS28, RNA in situ) PMID:15464227
- Neto2: (TS26, RNA in situ) PMID:15464227; (TS28, RNA in situ) PMID:15464227
- Neu4: (TS28, RNA in situ) PMID:19506080
- Neurl1b: (TS28, RNA in situ) PMID:19723503
- Neurod2: (TS28, RNA in situ) PMID:8816493; (TS28, RNA in situ) PMID:8607837
- Nfib: (TS28, RNA in situ) PMID:15618518
- Nfil3: (TS28, knock-in reporter) PMID:19995955
- Nme1: (TS28, immunohistochemistry) PMID:17033939
- Nmt1: (TS28, knock-in reporter) PMID:15753093
- Nos1: (TS28, immunohistochemistry) PMID:23940011
- Notch2: (TS28, RNA in situ) PMID:11545715; (TS27, RNA in situ) PMID:11545715
- Npc1: (TS28, RNA in situ) PMID:10936208
- Nr2f2: (TS26, immunohistochemistry) PMID:24466353; (TS27, RNA in situ) PMID:10473129; 1 more
- Nr6a1: (TS28, knock-in reporter) PMID:19164181
- Nrbp2: (TS28, RNA in situ) PMID:18619852; (TS28, immunohistochemistry) PMID:18619852
- Nrcam: (TS28, immunohistochemistry) PMID:12182881
- Nrgn: (TS28, immunohistochemistry) PMID:17436294
- Nrsn2: (TS28, immunohistochemistry) PMID:16527258
- Nsdhl (NAD(P) dependent steroid dehydrogenase-like): (TS27, immunohistochemistry) PMID:19631568
- Ntm: (TS28, RNA in situ) PMID:34599206; (TS27, RNA in situ) PMID:34599206
- Ntrk2: (TS28, RNA in situ) PMID:2171894; (TS28, RNA in situ) PMID:18760367
- Ntrk3: (TS28, RNA in situ) PMID:8223273
- Nwd1: (TS28, RNA in situ) PMID:30004576; (TS28, immunohistochemistry) PMID:30004576
- Ogdh: (TS28, RNA in situ) PMID:16901643
- Omg: (TS28, immunohistochemistry) PMID:19892785
- Onecut1: (TS28, immunohistochemistry) PMID:23669529; (TS27, immunohistochemistry) PMID:23669529
- Opcml: (TS28, RNA in situ) PMID:34599206; (TS27, RNA in situ) PMID:34599206
- Ophn1: (TS28, RNA in situ) PMID:12932438
- Osbpl6: (TS28, RNA in situ) PMID:30028970
- Otud6b: (TS28, knock-in reporter) PMID:28343629
- Padi2: (TS28, immunohistochemistry) PMID:19830834
- Pafah1b1: (TS28, RNA in situ) PMID:22522921; (TS28, RNA in situ) PMID:11231056
- Pafah1b2: (TS28, RNA in situ) PMID:22522921
- Pafah1b3: (TS28, RNA in situ) PMID:22522921
- Pag1: (TS28, RNA in situ) PMID:21915273
- Pak5: (TS28, RNA in situ) PMID:14517284
- Pam16: (TS28, immunohistochemistry) PMID:12704206
- Parp1: (TS28, RNA in situ) PMID:18069692
- Parp6: (TS28, RT-PCR) PMID:30995482
- Parp9: (TS28, RNA in situ) PMID:18069692
- Pcdh10 (protocadherin 10): (TS28, knock-in reporter) PMID:28542916; (TS28, knock-in reporter) PMID:31891184
- Pcdha: (TS28, RNA in situ) PMID:19625505
- Pcdha10: (TS28, RNA in situ) PMID:9655502
- Pcdha11 (protocadherin alpha 11): (TS28, RNA in situ) PMID:9655502
- Pcdha12: (TS28, RNA in situ) PMID:9655502
- Pcdha4 (protocadherin alpha 4): (TS28, RNA in situ) PMID:9655502
- Pcdha5: (TS28, RNA in situ) PMID:9655502
- Pcdha6: (TS28, RNA in situ) PMID:9655502
- Pcdha7: (TS28, RNA in situ) PMID:9655502
- Pcdha9: (TS28, RNA in situ) PMID:9655502
- Pcdhb: (TS28, RNA in situ) PMID:22969705
- Pcdhb15: (TS28, RNA in situ) PMID:22969705
- Pcdhb16: (TS28, RNA in situ) PMID:22969705
- Pcdhb19: (TS28, RNA in situ) PMID:22969705
- Pcdhb22: (TS28, RNA in situ) PMID:22969705
- Pcdhb3: (TS28, RNA in situ) PMID:22969705
- Pcdhg: (TS28, RNA in situ) PMID:19625505
- Pcdhga1: (TS28, RNA in situ) PMID:15964765
- Pcdhga12 (protocadherin gamma subfamily A, 12): (TS28, RNA in situ) PMID:10403819; (TS28, RNA in situ) PMID:15964765
- Pcdhga4: (TS28, RNA in situ) PMID:15964765
- Pcdhgc3: (TS28, RNA in situ) PMID:15964765
- Pcnt: (TS28, immunohistochemistry) PMID:26051944
- Pcp2: (TS26, RNA in situ) PMID:8287471; (TS28, RNA in situ) PMID:16952463
- Pcp4: (TS27, RNA in situ) PMID:12609609
- Pdcd10 (programmed cell death 10): (TS28, RNA in situ) PMID:16455310
- Pde11a: (TS28, immunohistochemistry) PMID:33127481
- Pdgfa: (TS28, RNA in situ) PMID:1986867; (TS28, knock-in reporter) PMID:25166724
- Phactr2 (phosphatase and actin regulator 2): (TS28, RNA in situ) PMID:22766235
- Phc2: (TS28, RNA in situ) PMID:15580621; (TS27, RNA in situ) PMID:15580621
- Phf6: (TS28, RNA in situ) PMID:17698420; (TS28, immunohistochemistry) PMID:17698420; 1 more
- Phpt1: (TS28, immunohistochemistry) PMID:19396692
- Picalm: (TS28, RT-PCR) PMID:30995482
- Pick1: (TS28, immunohistochemistry) PMID:18032668
- Pikfyve: (TS28, RNA in situ) PMID:15018809
- Pip4k2c: (TS28, RNA in situ) PMID:15018809
- Pip5k1a: (TS28, RNA in situ) PMID:15018809
- Pip5k1b: (TS28, RNA in situ) PMID:15018809
- Pip5k1c: (TS28, RNA in situ) PMID:15018809
- Pitpnc1: (TS28, RNA in situ) PMID:12562526
- Pitpnm1: (TS27, RNA in situ) PMID:12562526; (TS28, RNA in situ) PMID:12562526
- Plagl1: (TS28, immunohistochemistry) PMID:21592321; (TS28, RNA in situ) PMID:16193498; 1 more
- Plat: (TS28, RNA in situ) PMID:8801257
- Plcb4: (TS28, immunohistochemistry) PMID:17436294; (TS27, immunohistochemistry) PMID:17436294; 1 more
- Plk1: (TS28, immunohistochemistry) PMID:36067731
- Plp1: (TS28, immunohistochemistry) PMID:10493736; (TS28, immunohistochemistry) PMID:12966208; 1 more
- Plxnb1: (TS28, RNA in situ) PMID:14534257
- Pmm1: (TS28, immunohistochemistry) PMID:16115222; (TS28, RNA in situ) PMID:16115222
- Pmm2: (TS28, RNA in situ) PMID:16115222; (TS28, immunohistochemistry) PMID:16115222
- Pnck: (TS28, RNA in situ) PMID:17056143; (TS26, RNA in situ) PMID:17056143
- Pnpla6: (TS28, RNA in situ) PMID:10640712; (TS27, RNA in situ) PMID:10640712
- Podxl: (TS28, RNA in situ) PMID:15661640
- Pogz (pogo transposable element with ZNF domain): (TS28, immunohistochemistry) PMID:31430754
- Pomgnt1: (TS28, RNA in situ) PMID:12670716
- Pou2f2: (TS28, RNA in situ) PMID:1550677
- Ppfia2: (TS28, immunohistochemistry) PMID:21618221
- Ppm1f: (TS28, knock-in reporter)
- Ppm1g: (TS28, knock-in reporter)
- Ppp1r16b: (TS28, RNA in situ) PMID:12638124; (TS27, RNA in situ) PMID:12638124
- Ppp2r5b: (TS28, RNA in situ) PMID:15095873
- Ppp6r3: (TS28, RT-PCR) PMID:30995482
- Ppt1: (TS28, immunohistochemistry) PMID:10611498
- Prex1 (phosphatidylinositol-3,4,5-trisphosphate-dependent Rac exchange factor 1): (TS27, RNA in situ) PMID:15858067; (TS28, RNA in situ) PMID:15858067
- Prickle1: (TS28, knock-in reporter) PMID:23420014
- Prkaa1: (TS28, immunohistochemistry) PMID:10098881
- Prkaa2: (TS28, immunohistochemistry) PMID:10098881
- Prkab1: (TS28, immunohistochemistry) PMID:10098881
- Prkab2: (TS28, immunohistochemistry) PMID:10098881
- Prkaca: (TS28, RNA in situ) PMID:2619996
- Prkacb: (TS28, RNA in situ) PMID:2619996
- Prkag1: (TS28, immunohistochemistry) PMID:10098881
- Prkag2: (TS28, immunohistochemistry) PMID:10098881
- Prkar1a: (TS28, RNA in situ) PMID:2619996
- Prkar1b: (TS28, RNA in situ) PMID:2619996
- Prkar2a: (TS28, RNA in situ) PMID:2619996
- Prkar2b: (TS28, RNA in situ) PMID:2619996
- Prkca: (TS28, immunohistochemistry) PMID:14613966
- Prkce: (TS28, immunohistochemistry) PMID:14613966
- Prkcg: (TS28, RNA in situ) PMID:18603407; (TS28, immunohistochemistry) PMID:14613966
- Prkn: (TS28, immunohistochemistry) PMID:11675120
- Prmt8: (TS28, immunohistochemistry) PMID:19576965; (TS28, RNA in situ) PMID:17512914
- Prune1: (TS28, immunohistochemistry) PMID:17033939; (TS28, RNA in situ) PMID:17033939; 1 more
- Psap: (TS28, RNA in situ) PMID:7992842; (TS28, immunohistochemistry) PMID:15469878
- Psd2: (TS27, RNA in situ) PMID:15836626; (TS28, immunohistochemistry) PMID:15836626; 2 more
- Psd3: (TS27, RNA in situ) PMID:16707115
- Ptch1: (TS27, RNA in situ) PMID:25528224
- Ptch2 (patched 2): (TS28, knock-in reporter)
- Ptpn23 (protein tyrosine phosphatase, non-receptor type 23): (TS28, knock-in reporter) PMID:19378249
- Ptprd: (TS28, immunohistochemistry) PMID:27026654
- Ptprm: (TS28, knock-in reporter) PMID:12895029; (TS28, RNA in situ) PMID:9510027; 1 more
- Ptpro: (TS28, knock-in reporter)
- Ptprz1: (TS28, RNA in situ) PMID:8387522
- Pura: (TS28, immunohistochemistry) PMID:18413649
- Pvalb: (TS27, immunohistochemistry) PMID:17524391; (TS28, RNA in situ) PMID:18603407; 5 more
- Racgap1: (TS28, knock-in reporter) PMID:11287179
- Rack1: (TS28, immunohistochemistry) PMID:16414032
- Rai1: (TS28, knock-in reporter) PMID:17517686
- Rara: (TS28, immunohistochemistry) PMID:8174226
- Rarb: (TS28, immunohistochemistry) PMID:8174226
- Rarg: (TS28, immunohistochemistry) PMID:8174226
- Rbfox1: (TS28, immunohistochemistry) PMID:11471052
- Rcan1: (TS28, RNA in situ) PMID:11231093
- Reln: (TS27, immunohistochemistry) PMID:23669529; (TS28, immunohistochemistry) PMID:23669529
- Rere: (TS27, immunohistochemistry) PMID:24466353; (TS28, immunohistochemistry) PMID:24466353
- Rest (RE1-silencing transcription factor): (TS28, RT-PCR) PMID:30995482
- Ret (ret proto-oncogene): (TS28, RNA in situ) PMID:15618518
- Rgma (repulsive guidance molecule family member A): (TS28, immunohistochemistry) PMID:23457482; (TS28, RNA in situ) PMID:23457482
- Rgmb: (TS28, immunohistochemistry) PMID:23457482; (TS28, RNA in situ) PMID:23457482
- Rgs4: (TS28, knock-in reporter)
- Rnf7: (TS28, immunohistochemistry) PMID:30269386; (TS28, knock-in reporter) PMID:30269386; 1 more
- Rogdi: (TS28, RNA in situ) PMID:38172607
- Rora: (TS27, immunohistochemistry) PMID:20596079; (TS28, immunohistochemistry) PMID:14966198; 9 more
- Rorb: (TS28, RNA in situ) PMID:14966198
- Rrp15: (TS28, RNA in situ) PMID:17163456
- Rtn1: (TS28, RNA in situ) PMID:14664809
- Rtn2: (TS28, RNA in situ) PMID:14664809
- Rtn3: (TS28, RNA in situ) PMID:14664809
- Rtn4: (TS28, RNA in situ) PMID:14664809
- Rtn4rl1 (reticulon 4 receptor-like 1): (TS28, RNA in situ) PMID:14664809
- Ryr1 (ryanodine receptor 1, skeletal muscle): (TS28, RNA in situ) PMID:10788707
- Ryr2: (TS28, RNA in situ) PMID:10788707
- Ryr3: (TS28, RNA in situ) PMID:10788707
- S100b: (TS28, immunohistochemistry) PMID:31586559; (TS27, immunohistochemistry) PMID:31586559
- S1pr1: (TS28, RNA in situ) PMID:9226368
- Scg5: (TS28, RNA in situ) PMID:7824189
- Sema3a: (TS27, knock-in reporter) PMID:9331345
- Sema4f: (TS27, RNA in situ) PMID:21945643; (TS28, immunohistochemistry) PMID:21945643; 2 more
- Sema5a: (TS28, knock-in reporter)
- Sema6c: (TS28, immunohistochemistry) PMID:17029982; (TS28, RNA in situ) PMID:17029982; 1 more
- Septin1: (TS28, immunohistochemistry) PMID:32146512
- Septin5: (TS28, immunohistochemistry) PMID:14614146
- Serpine2: (TS28, immunohistochemistry) PMID:8306878
- Set: (TS28, RNA in situ) PMID:10847589
- Sez6: (TS27, RNA in situ) PMID:12351182
- Sgsm1: (TS28, RNA in situ) PMID:17509819
- Sh3gl1: (TS28, RNA in situ) PMID:10816441
- Sh3gl2: (TS28, RNA in situ) PMID:10816441
- Sh3gl3: (TS28, RNA in situ) PMID:10816441
- Shh: (TS27, RNA in situ) PMID:11748155; (TS27, RNA in situ) PMID:21937600; 2 more
- Shox2: (TS27, immunohistochemistry) PMID:25528224; (TS28, RNA in situ) PMID:25528224; 1 more
- Shroom2: (TS28, immunohistochemistry) PMID:17666436
- Sil1: (TS28, immunohistochemistry) PMID:16282978
- Sirt2: (TS28, immunohistochemistry) PMID:21791548
- Skor1 (SKI family transcriptional corepressor 1): (TS28, RNA in situ) PMID:17292623
- Skor2: (TS28, RNA in situ) PMID:21937600; (TS28, RNA in situ) PMID:18522874; 2 more
- Slc12a5: (TS27, RNA in situ) PMID:14648690; (TS27, immunohistochemistry) PMID:17134779; 1 more
- Slc17a5: (TS28, immunohistochemistry) PMID:16023578
- Slc1a2: (TS27, RNA in situ) PMID:8601800; (TS28, RNA in situ) PMID:8601800
- Slc1a3: (TS27, RNA in situ) PMID:8601800; (TS28, RNA in situ) PMID:8601800; 3 more
- Slc1a6: (TS28, RNA in situ) PMID:21267068
- Slc29a4 (solute carrier family 29 (nucleoside transporters), member 4): (TS28, RNA in situ) PMID:17408864; (TS28, immunohistochemistry) PMID:17408864
- Slc32a1: (TS27, immunohistochemistry) PMID:17134779
- Slc6a9 (solute carrier family 6 (neurotransmitter transporter, glycine), member 9): (TS28, knock-in reporter)
- Slc7a8: (TS28, knock-in reporter)
- Slc9a6: (TS28, knock-in reporter)
- Slitrk1: (TS26, RNA in situ) PMID:19924824; (TS28, RNA in situ) PMID:19924824
- Slitrk2: (TS28, RNA in situ) PMID:19924824; (TS26, RNA in situ) PMID:19924824
- Slitrk3: (TS28, RNA in situ) PMID:19924824; (TS26, RNA in situ) PMID:19924824
- Slitrk4: (TS26, RNA in situ) PMID:19924824; (TS28, RNA in situ) PMID:19924824
- Slitrk5: (TS28, RNA in situ) PMID:19924824; (TS26, RNA in situ) PMID:19924824
- Slitrk6 (SLIT and NTRK-like family, member 6): (TS28, RNA in situ) PMID:19924824; (TS26, RNA in situ) PMID:19924824
- Smarca1: (TS28, RNA in situ) PMID:11359880
- Smarca5: (TS28, RNA in situ) PMID:11359880
- Smarcd3: (TS28, RNA in situ) PMID:14701856
- Snca: (TS27, immunohistochemistry) PMID:19885730
- Snx3: (TS28, RNA in situ) PMID:20817026
- Sobp: (TS28, RNA in situ) PMID:21035105
- Socs1: (TS28, RNA in situ) PMID:10867663
- Socs3 (suppressor of cytokine signaling 3): (TS28, RNA in situ) PMID:10867663
- Sorl1: (TS28, RNA in situ) PMID:9726247
- Sox4os: (TS27, RNA in situ) PMID:26802803
- Sp1: (TS26, immunohistochemistry) PMID:14576192
- Sp4 (trans-acting transcription factor 4): (TS26, immunohistochemistry) PMID:14576192
- Sparc: (TS28, immunohistochemistry) PMID:18366138
- Spire1: (TS28, RNA in situ) PMID:15053972; (TS28, RNA in situ) PMID:20723621
- Spire2: (TS28, RNA in situ) PMID:20723621
- Spry4: (TS28, knock-in reporter) PMID:29964027
- Sqstm1: (TS28, immunohistochemistry) PMID:27528230
- Srgap1 (SLIT-ROBO Rho GTPase activating protein 1): (TS27, RNA in situ) PMID:19137586; (TS28, RNA in situ) PMID:19137586
- Srgap2: (TS28, RNA in situ) PMID:19137586; (TS27, RNA in situ) PMID:19137586
- Srgap3: (TS27, RNA in situ) PMID:19137586; (TS28, RNA in situ) PMID:19137586
- Srrm3: (TS28, RNA in situ) PMID:30995482
- Srrm4: (TS28, RNA in situ) PMID:30995482
- Stau1: (TS28, immunohistochemistry) PMID:23821644
- Stim1: (TS28, knock-in reporter) PMID:18488020
- Stk25: (TS28, RNA in situ) PMID:21111240
- Suz12: (TS28, knock-in reporter) PMID:19535498
- Sv2a: (TS27, immunohistochemistry) PMID:23937191; (TS28, immunohistochemistry) PMID:23937191; 1 more
- Sybu: (TS28, immunohistochemistry) PMID:16750881; (TS28, RNA in situ) PMID:16750881; 1 more
- Synm: (TS28, immunohistochemistry) PMID:16817202
- Syp: (TS27, immunohistochemistry) PMID:17134779
- Tacc2: (TS28, RNA in situ) PMID:15618518
- Taf4: (TS28, immunohistochemistry) PMID:11570813; (TS28, RNA in situ) PMID:11570813
- Tardbp (TAR DNA binding protein): (TS28, knock-in reporter) PMID:20040602
- Tbata: (TS28, immunohistochemistry) PMID:17961552; (TS28, RNA in situ) PMID:17961552
- Tbr1: (TS28, RNA in situ) PMID:7619531
- Tcf12: (TS28, RNA in situ) PMID:8261111
- Tead4: (TS28, RNA in situ) PMID:19118645
- Tenm2: (TS28, RNA in situ) PMID:12915301
- Tenm3: (TS28, RNA in situ) PMID:12915301; (TS28, immunohistochemistry) PMID:12915301
- Tenm4: (TS28, RNA in situ) PMID:12915301
- Tfap2a (transcription factor AP-2, alpha): (TS27, immunohistochemistry) PMID:28912684; (TS28, immunohistochemistry) PMID:28912684; 1 more
- Tgfa: (TS28, immunohistochemistry) PMID:15652357
- Tgfbr1: (TS28, knock-in reporter)
- Thbs2: (TS28, immunohistochemistry) PMID:9705966
- Thbs3: (TS26, immunohistochemistry) PMID:8288588
- Tmeff1: (TS28, RNA in situ) PMID:11025219
- Tmem50b: (TS28, RNA in situ) PMID:18541381; (TS28, immunohistochemistry) PMID:18541381
- Tmlhe: (TS28, RNA in situ) PMID:17408883
- Tnk2: (TS28, RNA in situ) PMID:16750431; (TS28, RNA in situ) PMID:16052498; 2 more
- Tnmd: (TS28, RNA in situ) PMID:11357195
- Tom1: (TS28, RNA in situ) PMID:10329004
- Tpp1 (tripeptidyl peptidase I): (TS28, immunohistochemistry) PMID:25303899; (TS28, RNA in situ) PMID:25303899
- Traf4: (TS28, RNA in situ) PMID:9507120
- Trim2: (TS28, RNA in situ) PMID:15618518
- Trim24: (TS28, RNA in situ) PMID:10525195
- Trim8: (TS28, RNA in situ) PMID:15618518
- Trim9: (TS28, RNA in situ) PMID:11960705; (TS28, immunohistochemistry) PMID:20085810
- Trio: (TS28, RNA in situ) PMID:16943433
- Trmt1l: (TS28, knock-in reporter) PMID:17198746
- Trpv4: (TS28, RNA in situ) PMID:25637662
- Tsc22d4: (TS28, RNA in situ) PMID:15895388; (TS28, RNA in situ) PMID:15618518
- Tspan5: (TS28, RNA in situ) PMID:11472858; (TS27, RNA in situ) PMID:11472858
- Tspyl2 (TSPY-like 2): (TS28, immunohistochemistry) PMID:16374801; (TS28, RNA in situ) PMID:16374801
- Tub (TUB bipartite transcription factor): (TS28, RNA in situ) PMID:9700199
- Tuba8: (TS28, immunohistochemistry) PMID:28388629; (TS28, RNA in situ) PMID:20466094
- Tubb3: (TS28, immunohistochemistry) PMID:17033939; (TS27, immunohistochemistry) PMID:18366138
- Txnl1 (thioredoxin-like 1): (TS28, immunohistochemistry) PMID:16438969
- Ubash3b: (TS28, RNA in situ) PMID:15226823
- Ubtf: (TS28, RNA in situ) PMID:15618518
- Uchl1 (ubiquitin carboxy-terminal hydrolase L1): (TS28, knock-in reporter)
- Ufd1: (TS28, immunohistochemistry) PMID:14614146
- Unc5a: (TS28, RNA in situ) PMID:23457482
- Unc5b: (TS28, RNA in situ) PMID:23457482
- Unc5c: (TS28, RNA in situ) PMID:23457482
- Unc5d: (TS28, RNA in situ) PMID:23457482
- Upf3a: (TS28, immunohistochemistry) PMID:23821644
- Upf3b: (TS28, immunohistochemistry) PMID:23821644
- Uqcc1: (TS28, RNA in situ) PMID:11118897
- Uqcrq: (TS28, RNA in situ) PMID:16901643
- Usp29: (TS28, RNA in situ) PMID:10958632
- Utp3: (TS28, RNA in situ) PMID:11404095
- Vamp4: (TS28, immunohistochemistry) PMID:16506193
- Vgll3: (TS28, RNA in situ) PMID:19118645
- Vps13c: (TS28, RT-PCR) PMID:30995482
- Vps26b: (TS28, RNA in situ) PMID:15618518
- Wdr45: (TS28, immunohistochemistry) PMID:34799629
- Wif1: (TS28, RNA in situ) PMID:18586116; (TS27, RNA in situ) PMID:18586116
- Wls: (TS28, immunohistochemistry) PMID:25209290
- Wnk2: (TS28, RNA in situ) PMID:21733846
- Xrcc5: (TS26, immunohistochemistry) PMID:14576192
- Xrcc6: (TS26, immunohistochemistry) PMID:14576192
- Yap1: (TS28, immunohistochemistry) PMID:31586559; (TS27, immunohistochemistry) PMID:31586559
- Zap70: (TS28, RNA in situ) PMID:7553892
- Zeb2: (TS28, RNA in situ) PMID:15006694
- Zfat: (TS28, knock-in reporter) PMID:30106088
- Zfp423: (TS28, knock-in reporter) PMID:17524391; (TS27, knock-in reporter) PMID:17524391

Structure: cerebellum Purkinje cell layer
Identifier: EMAPA:35223
Parent terms: is a cerebellum layer
